protein tyrosine kinase binding
Rattus norvegicus, Gene Ontology annotations

Binding to protein tyrosine kinase.

Identifier: GO:1990782
Synonyms: tyrosine kinase binding
Parent terms: is a protein kinase binding
Child terms with annotated genes: receptor tyrosine kinase binding (86)
Aspect: molecular function
Evidence codes: IBA biological aspect of ancestor; IDA direct assay; IEA electronic annotation; IPI physical interaction; ISO sequence orthology

Genes annotated directly (24):
- Cbl (Cbl proto-oncogene): enables, IPI with Fyn PMID:12231245; IPI with Ptk2b PMID:16945503; IPI with Syk PMID:8920860
- Cd4 (Cd4 molecule): enables, IDA PMID:8959663; IEA; ISO
- Cdh1 (cadherin 1): enables, IPI with Fer PMID:12700184; IEA
- Cdh2 (cadherin 2): enables, IPI with Fer PMID:12700184; IEA
- Ceacam1 (CEA cell adhesion molecule 1): enables, IBA; ISO
- Ceacam20 (CEA cell adhesion molecule 20): enables, IBA
- Crk (CRK proto-oncogene, adaptor protein): enables, IPI with Ptk2b PMID:16187300; IEA; ISO
- Csk (C-terminal Src kinase): enables, IPI with Fer PMID:12700184
- Ctnnd1 (catenin delta 1): enables, IPI with Fer PMID:12700184
- Fcer1g (Fc epsilon receptor Ig): enables, IPI with Syk PMID:10438475
- Ghr (growth hormone receptor): enables, IDA (part of growth hormone receptor signaling pathway; has input Jak2) PMID:8063815
- Git1 (GIT ArfGAP 1): enables, IPI with Ptk2 PMID:12629171
- Grin2a (glutamate ionotropic receptor NMDA type subunit 2A): enables, IPI with Ptk2b PMID:11239437; IPI with Ptk2b (occurs in hippocampal formation) PMID:15814199; IPI with Src (occurs in hippocampal formation) PMID:15814199
- Grin2b (glutamate ionotropic receptor NMDA type subunit 2B): enables, IPI with Ptk2b PMID:11239437
- Grm5 (glutamate metabotropic receptor 5): enables, IPI with Fyn PMID:24012003
- Jup (junction plakoglobin): enables, IPI with Fer PMID:12700184
- Psgb1 (pregnancy-specific beta 1-glycoprotein): enables, IBA
- Pten (phosphatase and tensin homolog): enables, IDA PMID:22609523
- Ptpn11 (protein tyrosine phosphatase, non-receptor type 11): enables, IPI with RGD:735296 PMID:16690621; ISO
- Ptpn22 (protein tyrosine phosphatase, non-receptor type 22): enables, IPI with Csk PMID:25505293
- Rab8a (RAB8A, member RAS oncogene family): enables, IPI with Fer PMID:12700184
- Rasa1 (RAS p21 protein activator 1): enables, IPI with Fyn PMID:10708762
- Sirpa (signal-regulatory protein alpha): enables, IPI with Jak2 (occurs in macrophage) PMID:16055727
- Vim (vimentin): enables, IPI with Fer PMID:12700184

Genes annotated directly: enables, IEA (6):
- Cdh13 (cadherin 13)
- Cdh15 (cadherin 15)
- Cdh3 (cadherin 3)
- Dsc1 (desmocollin 1)
- Dsc2 (desmocollin 2)
- Dsc3 (desmocollin 3)

Genes annotated directly: enables, ISO (18):
Acvr1, Blnk, Bmpr2, Cd247, Clasp2, Dscam, Dusp3, Gja1, Gprc5b, Il1rap, Itgb1, Nedd9, Nox4, Phyhip, Plcg2, Sh2b3, Tjp2, Trem2

Genes annotated directly: enables, IEA; ISO (11):
Bank1, Cass4, Cdh5, Dusp22, Epha4, Gp6, Gpx1, Hsp90aa1, Khdrbs1, Prr7, Trim6

Further genes annotated to more specific terms (81):
Angpt1, Stap1, Flt3lg, Cblc, Irs1, Hyal2, Dock4, Fiz1, Nck1, Dazap2, Cadm4, Frs2, Tradd, Sh2b2, Pitpnm2, Mst1, Arhgef16, Sh2b1, Tp53, Irs3, Ptpn14, Shc2, Pick1, Dnaja3, Rasgrf1,
Grb14, Nrtn, Pitpnm3, Crkl, Pcna, Lrp4, Pag1, Dok2, Gdnf, Nr3c1, Artn, Irs4, Tob1, Cblb, Erbb2, Shc3, Pik3r2, Angpt4, Plcg1, Ywhag, Ntrk2, Pitpnm1, Tiam1, Zpr1, Alkal2,
Nrg1, Eif3a, Pspn, Ptprf, Gfral, Alkal1, Ptpn1, Rnf41, Elmo2, Socs5, Shc4, Acp4, Itgax, Pik3r1, Anxa5, Cd2, Cpne3, Fnta, Map3k7, Myoc, Dgkq, Ptpn2, Gas6, Irs2, Rack1,
Grb2, Frs3, Nck2, Shc1, Gab2, Angpt2
